Adult-onset immunodeficiency
Homo sapiens, DisGeNET, all sources

UMLS: C4543811
Class: Disease or Syndrome

Score below 0.1, mostly text-mined (9):
IFNG, ADA, GSN, HLA-DQB1, HLA-DRB1, HP, IFNA1, IFNA13, TTR
